Organism: Homo sapiens
Source: Alliance of Genome Resources disease annotations
Evidence codes: IAGP association of genotype and phenotype

Associated genes (1):
- PNLDC1 (PARN like ribonuclease domain containing exonuclease 1): implicated, IAGP

Disease: spermatogenic failure 57
A spermatogenic failure characterized by male infertility due to error-prone meiosis of germ cells and spermatogenic arrest at the late pachytene stage that has material basis in homozygous or compound heterozygous mutation in the PNLDC1 gene on chromosome 6q25.3.
Identifier: DOID:0112338
Synonyms: SPGF57
Parent terms: is a autosomal recessive disease; is a spermatogenic failure
